# NKX2-5 (NK2 homeobox 5) (part 1 of 2)

Organism: Homo sapiens
Source: UniBind robust binding sites
Method: ChIP-seq peaks with a well-placed motif match, within 1000 bases of a transcription start site; from most of the collection's experiments

Genes with a site, most supported first (2873):
C1orf174, LINC01134, GPR153, RNU1-8P, RERE, ENO1, ENO1-AS1, PIK3CD-AS1, AL357140.4, NPPA, ENSG00000275915, RNU5E-1, AL021155.5, RNU5E-4P, PDPN, TMEM51, TMEM51-AS1, ZBTB17, HSPB7, SZRD1, NBPF1, OTUD3, PITHD1, ELOA-AS1, ARID1A,
ENSG00000290006, DNAJC8, SESN2, PHACTR4, TAF12, AL360012.1, RNU11, KPNA6, AL049795.2, RBBP4, TSLIG1, ZMYM4, MNMIP1, MACF1, ZMPSTE24, ENSG00000259943, NFYC, AC119677.1, ENSG00000233674, MAST2, ENSG00000226938, ENSG00000290013, LOC101926907, AL592431.1, NFIA-AS1,
AL445205.1, IL23R, SRSF11, NEXN, NEXN-AS1, ADGRL2, MTF2, BCAR3, ENSG00000230427, ALG14, TLCD4, TLCD4-RWDD3, RNU4-75P, CDC14A, RNPC3, TMEM167B, TMEM167B-DT, MYBPHL, SORT1, SLC16A1, MAGI3, DCLRE1B, AP4B1, TENT5C, TENT5C-DT,
WARS2, WARS2-AS1, RNVU1-14, AC245014.3, ENSG00000287978, BCL9, RNVU1-21, MIR5087, CA14, AC242988.1, TARS2, TDRKH, TDRKH-AS1, CRTC2, SLC39A1, CREB3L4, ADAR, PMVK, AL451085.1, KHDC4, AL590666.4, MRPL24, PEA15-AS1, TOMM40L, RGS5,
LOC107985451, SCYL3, KIFAP3, ZBTB37, GAS5, RASAL2, RASAL2-AS1, TOR1AIP1, AL353708.3, RGS8, Y_RNA, KIF14, TNNT2, CSRP1, PPP1R12B, CYB5R1, LINC01353, TMCC2, LEMD1, NUCKS1, RHEX, LINC02608, ANGEL2, CENPF, ESRRG,
TLR5, LOC124904522, LBR, ZNF678, LOC101927401, TTC13, ARV1, LOC105373170, ENSG00000282097, TOMM20, ADH5P3, PFKP-DT, ENSG00000242147, ENSG00000238266, UPF2, CACNB2, NEBL, SKIDA1, MASTL, YME1L1, SVIL, RASSF4, TMEM72-AS1, AL353801.3, NCOA4,
EGR2, CTNNA3, MSS51, SYNPO2L, LINC00856, LDB3, PTEN, HECTD2-AS1, CPEB3, CEP55, TCTN3, Metazoa_SRP, OLMALINC, ENSG00000289301, BTRC, POLL, DPCD, KCNIP2, LDB1, FBXL15, CUEDC2, ENSG00000166272, ITPRIP, ENSG00000215002, CCDC186,
MIR2110, AL513324.1, AC025947.1, AL731577.1, ENSG00000226900, MOB2, CD81, LOC105376520, KCNQ1, ZNF143, ZNF143-AS1, EIF4G2, LOC101928053, BTBD10, AC021269.3, LINC02682, C11orf58, LDHA, BBOX1, KIF18A, METTL15, ARL14EP, ARL14EP-DT, ELP4, IMMP1L,
ENSG00000227160, ZNF408, ARHGAP1, PSMC3, CELF1, TMEM138, CYB561A3, GANAB, TMEM223, MIR6514, WDR74, RNU2-2, ATG2A, ENSG00000279243, MALAT1, AP000769.2, KAT5, ENSG00000254883, LINC01488, NUMA1, LRRC51, LRTOMT, ENSG00000256681, EMSY-DT, RSF1,
AP002802.1, CHORDC1, ENSG00000280367, YAP1, CRYAB, DLAT, TIMM8B, SDHD, ENSG00000255292, BCO2, NNMT, PHLDB1, DDX6, AP004609.3, ZNF202, ENSG00000290080, ENSG00000229386, ENSG00000290695, STT3A, ENSG00000149557, KCNJ5-AS1, AP001775.2, VPS26B, NCAPD3, AC006205.1,
ENSG00000151067, CHD4, LRRC23, SLC2A3, FOXJ2, SMIM10L1, AC134349.1, ATF7IP, ENSG00000244573, ENSG00000290040, RN7SKP134, ENSG00000256134, PLEKHA5, AEBP2, LDHB, ENSG00000285854, C2CD5, ENSG00000250166, SOX5, AC009509.2, SCAF11, ENSG00000257906, KMT2D, KRT8, SP1,
TARBP2, AC023509.3, CBX5, TMT1B, PYM1, ERBB3, CS, ENSG00000257303, NEMP1, HMGA2, RPL21P18, LRRC10, ATXN7L3B, AC025257.1, KRR1, OSBPL8, ENSG00000288941, LINC01619, NDUFA12, UQCC6, AC011595.1, TCP11L2, RIC8B, ENSG00000257545, ACACB,
PPP1CC, AC008125.1, AC125603.1, SIRT4, RHOF, AC084018.1, LINC02985, GLT1D1, EP400P1, SLC46A3, LINC00426, LINC01066, ENSG00000229715, AKAP11, GTF2F2, MED4, CDADC1, ENSG00000288743, CAB39L, SETDB2, ENSG00000176124, ENSG00000233672, RN7SL571P, RBM26, RBM26-AS1,
MIR20A, MIR18A, MIR19A, MIR17, TGDS, UBAC2, UBAC2-AS1, TM9SF2, ENSG00000280734, MCF2L, TTC5, AL356019.1, CCNB1IP1, PARP2, AL355075.4, RPPH1, METTL17, TOX4, RAB2B, TRAJ50, TRAJ51, TRAJ42, TRAJ41, PRMT5, PRMT5-DT,
DCAF11, NRL, AP4S1, STRN3, SRP54, ENSG00000258704, PSMA6, ENSG00000214900, ENSG00000258491, AP5M1, EXOC5, TIMM9, KIAA0586, DACT1, RNU6-398P, TRMT5, SLC38A6, AL122035.2, ZFYVE26, ENSG00000287385, ZFP36L1, SRSF5, COX16, AC004817.5, SIPA1L1-AS1,
ZFYVE1, ESRRB, ENSG00000258402, AC007686.2, GALC, PSMC1, PPP4R3A, ENSG00000258504, MAGEL2, LINC02248, TJP1, EMC7, PGBD4, GJD2-DT, DPH6, DPH6-DT, SPRED1, TSLIG3B, RPUSD2, TMEM87A, GANC, STARD9, AC009558.1, GALK2, COPS2,
ENSG00000259467, DTWD1, FAM227B, AC020891.2, WDR72, PIGB, PIGBOS1, RFX7, PDCD7, RAB11A, ENSG00000259347, AC009269.5, LRRC49, THAP10, ARIH1, ENSG00000261423, UBL7, UBL7-DT, TSPAN3, HMG20A, PEAK1, IREB2, FSD2, RAMAC, AP3S2,
PRC1, CHD2, ENSG00000287191, TMEM204, HAGH, FAHD1, GREP1, HMOX2, NMRAL1, ABAT, HAPSTR1, AC109597.2, CEP20, UQCRC2, AC092119.2, ENSG00000279554, KDM8, ATXN2L, AC145285.3, ZNF785, AC093249.2, PRR14, FUS, MYLK3, CETP,
KATNB1, CDH8-AS1, ENSG00000288854, TSNAXIP1, RANBP10, CYB5B, ENSG00000291265, PDXDC2P-NPIPB14P, DDX19B, ENSG00000260537, CMTR2, LOC102723786, SNORD71, DHX38, TXNL4B, ZFHX3, BCAR1, GABARAPL2, AC027279.2, CMIP, AC010531.3, ANKRD11, ANKRD11-AS2, RILP, ENSG00000272911,
AC087292.1, ENO3, ZNF232, ZNF232-AS1, NUP88, RPAIN, ASGR1, GABARAP, ENSG00000279641, ENSG00000288748, ENSG00000288929, NAA38, CHD3, ALOXE3, AC005323.1, ENSG00000251537, AC005324.5, UBB, ENSG00000260328, GID4, ATPAF2, B9D1, MAPK7, WSB1, MIR4522,
ENSG00000263709, AC023389.1, SLC6A4, LRRC37B, ENSG00000264300, ZNF207, MIR632, TMEM98, UNC45B, TAF15, AC015849.2, TADA2A, ACACA, AC006449.1, NR1D1, WIPF2, SMARCE1, AC073508.3, P3H4, FKBP10, AARSD1, BRCA1, NBR1, ENSG00000267002, ENSG00000267340,
ACSF2, MBTD1, UTP18, COX11, STXBP4, PRR11, SKA2, MIR4729, APPBP2, ENSG00000259349, BCAS3, BRIP1, TCAM1P, JPT1, SNHG16, AC015802.4, SNORD1C, LOC105274304, C1QTNF1-AS1, BAHCC1, P4HB, NDC80, METTL4, MYOM1, ENSG00000177337,
AP005202.1, AC006566.1, ANKRD12, AP005432.1, PRELID3A, GREB1L, MIR133A1HG, ENSG00000265758, GATA6, GATA6-AS1, UBE2CP2, AC011731.1, AQP4, AQP4-AS1, AC018931.1, RPL17-C18orf32, RPL17, SNORD58B, HNRNPA3P16, ALPK2, LMAN1, AC091576.1, AC064801.1, ADNP2, TCF3,
DOT1L, UBXN6, FEM1A, AC005523.1, DUS3L, SLC25A23, TRIP10, GPR108, MCEMP1, ENSG00000269711, ZNF561-AS1, TMED1, C19orf38, LDLR, SWSAP1, AC024575.1, EPOR, LOC124904642, ASF1B, ADGRL1-AS1, FAM32A, GTPBP3, RPL18A, PDE4C, GATAD2A,
TSSK6, NDUFA13, ENSG00000258674, ENSG00000266904, ZNF56P, ENSG00000269107, ENSG00000283201, AC092329.4, URI1, ZNF146, ZNF565, ZNF790, ZNF345, ENSG00000291239, PSMD8, ZNF546, SERTAD1, AC010271.2, ENSG00000268797, HNRNPUL1, CCDC97, LOC105372401, EXOSC5, BCKDHA, ZNF576,
IRGQ, SRRM5, ZNF45, ZNF235, ZNF112, TOMM40, ENSG00000267282, TRAPPC6A, BLOC1S3, ERCC1, PIH1D1, RPS11, NOSIP, FUZ, ENSG00000289950, ZNF331, CDC42EP5, PPP1R12C, AC010327.8, KMT5C, AC020922.4, ZNF524, FIZ1, ZNF865, ZSCAN5A,
AC006116.9, ZNF542P, ZNF154, ENSG00000236790, TAF1B, LINC01822, TP53I3, LINC01381, AGBL5, MPV17, IFT172, SPAST, RASGRP3, SOS1, SLC8A1, LOC101929667, LINC01914, LOC107985876, RHOQ, ATP6V1E2, PUS10, PEX13, MDH1, WDPCP, UGP2,
ENSG00000289943, AFTPH, ENSG00000260101, AC017083.1, BMP10, GMCL1, MCEE, MPHOSPH10, SEMA4F, MRPL35, AC012307.1, TMEM127, CIAO1, BBIP1P1, AC012508.1, AC012508.2, LOC105373604, VMA22, IMP4, GPR39, R3HDM1, ZRANB3, ORC4, MBD5, LINC02478,
FIGN, ATP5MC3, NFE2L2, AC079305.1, TTN, CCDC141, ZC3H15, ITGAV, AC013401.1, RNU6-169P, SF3B1, MOB4, AC020719.1, NDUFB3, HYCC2, FAM117B, CTDSP1, USP37, CNOT9, BCS1L, ZNF142, AC009955.2, DOCK10, HDLBP, SEPTIN2,
C20orf96, NRSN2, TMEM230, PCNA, ENSG00000224961, ESF1, NDUFAF5, ENSG00000279322, MIR3193, BCL2L1, RNU4-40P, RALGAPB, LOC105372686, MIR298, GNAS, AP000477.2, ATP5PF, AP001596.1, PAXBP1, EPCIP-AS1, ENSG00000228709, UBE2G2, ENSG00000236519, BID, MIR648,
ENSG00000290950, SNRPD3, GUCD1, GGT1, AL020994.1, XBP1, Z93930.2, ZNRF3, NF2, SLC5A1, IFT27, GGA1, GRAP2, TNRC6B, ENSG00000261202, SLC25A17, RBX1, ENSG00000184068, NDUFA6, NDUFA6-DT, AL021878.2, LINC00207, PRR5, PRR5-ARHGAP8, ENSG00000287720,
RAD18, RPUSD3, RAF1, ENSG00000290072, ENSG00000238138, SH3BP5-AS1, RAB5A, EFHB, RARB, ENSG00000223797, ULK4, ENSG00000186448, CCRL2, CCR5AS, MYL3, FBXW12, SHISA5, CELSR3, ENSG00000228350, RBM5-AS1, ABHD14B, ACY1, RFT1, ARHGEF3, ACOX2,
TMF1, FOXP1, PPP4R2, PDZRN3, LINC02050, GBE1, CLDND1, CLDND1-AS1, ENSG00000239828, ATP6V1A, NAA50, ENSG00000241397, POPDC2, FSTL1, DNAJC13, UBA5, ACAD11, MSL2, MRPS22, AC110716.1, ENSG00000239351, MRPL42P6, MBNL1-AS1, LINC00881, ENSG00000289409,
SCHIP1, RNU6-547P, SNHG33, EIF2B5, ENSG00000272721, MAGEF1, LOC107986163, MAP3K13, TMEM41A, TMEM41A-DT, EIF4A2, AC112907.3, OPA1, EEF1A1P23, LSG1, UBXN7-AS1, ENSG00000249522, PSAPL1, RAB28, ENSG00000288951, DTHD1, LOC105374428, GUF1, SLAIN2, OCIAD1,
LOC100506444, ENSG00000200741, UTP3, LOC107986208, AREG, G3BP2, USO1, COPS4, CDS1, ARHGAP24, ENSG00000284968, PDLIM5, FAM241A, CAMK2D, ENSG00000280711, LINC02172, ENSG00000286320, ENSG00000290022, ELMOD2, EDNRA, RPS3A, TMEM144, ETFDH, C4orf46, ENSG00000289999,
PALLD, FBXO8, CEP44, TEMN3-AS1, ENSG00000249096, ACSL1, SORBS2, LOC107986337, BRD9P2, ENSG00000285522, SLC12A7, MRPL36, ZNF622, ENSG00000289112, RAI14, TTC33, ENSG00000261604, MRPS30, PDE4D, AC008558.1, PIK3R1, AC093523.1, FCHO2, ENSG00000272081, ANKRA2,
UTP15, ARHGEF28, ANKDD1B, ENSG00000250258, SERINC5, ENSG00000288741, ZFYVE16, ENSG00000289317, MIR3660, LUCAT1, AC008840.1, RGMB-AS1, MACIR, ENSG00000272523, ENSG00000289260, ENSG00000249551, DMXL1, ENSG00000249494, ENSG00000249112, ZNF608, LMNB1, LMNB1-DT, CDKL3, UBE2B, ENSG00000273345,
IL9, DELE1, SH3RF2, GRXCR2, LARS1, FBXO38, ENSG00000247199, AC022100.1, ANXA6, AC008641.1, SPARC, CNOT8, CLINT1, PWWP2A, NOP16, HIGD2A, ENSG00000279821, CLK4, CANX, ENSG00000250900, AC008443.4, DSP, DSP-AS1, GCNT2, ID4,
KIAA0319, C6orf62, LINC02828, ENSG00000291338, H2BC5, ENSG00000289117, H2BC12, H2BC17, H2AC17, ZSCAN16, NFKBIL1, ATP6V1G2, APOM, BAG6, PFDN6, WDR46, MIR6834, CUTA, ENSG00000233183, MAPK14, STK38, APOBEC2, TFEB, PRICKLE4, RPL7L1,
PEX39, KLHDC3, MEA1, VEGFA, AL136131.3, TMEM63B, MRPL14, RPL36P10, GSTA4, RN7SK, KCNQ5, FILIP1, SYNCRIP, ENSG00000271793, COQ3, CCNC, RPL7AP35, PDSS2, AFG1L, LAMA4, ENSG00000228624, CEP85L, ASF1A, FABP7, AL354936.1,
NCOA7, TMEM244, CCN2, LINC01013, ENSG00000218499, VTA1, NMBR, WTAP, MRPL18, TCP1, IGF2R, ENSG00000217557, ENSG00000233108, TMEM106B, ARL4A, CRPPA, NUP42, FKBP14, RPS27P16, AC004691.1, HUS1, LOC124901632, HSPB1, CCDC146, ENSG00000214439,
ENSG00000291121, PHTF2, SEMA3C, ELAPOR2, ZNF655, ENSG00000272647, ZSCAN25, PPP1R35, PPP1R35-AS1, NAPEPLD, ENSG00000228393, KMT2E, ENSG00000239569, ATXN7L1, HBP1, DOCK4, ZNF277, RPS2P31, LRGUK, NUP205, CREB3L2-AS1, ZC3HAV1, RNY1, GHET1, NOS3,
CDK5, SLC4A2, AGAP3, LINC03021, AC087269.3, CTSB, PSD3, RHOBTB2, ENSG00000289461, TRIM35, PTK2B, INTS9, HMBOX1, AC108449.2, AC124067.1, ASH2L, AP3M2, AC103724.3, ASPH, TRIM55, VCPIP1, C8orf44-SGK3, SULF1, GDAP1, AC103952.1,
CA1, RUNX1T1, TMEM67, CFAP418, CFAP418-AS1, VPS13B, VPS13B-DT, NCALD, MIR5680, LINC00964, LOC105375743, BNC2, APTX, UBAP2, RN7SKP114, ENSG00000288949, CCDC107, RMRP, RNU7-124P, BANCR, ABHD17B, C9orf85, PCSK5, DNAJB5P1, NR4A3,
ERP44, INVS, ZNF189, MRPL50, POLE3, C9orf43, MIR181A2HG, GAPVD1, DYNC2I2, ENSG00000289933, TSC1, GFI1B, MIR548AW, ENSG00000288759, TBC1D25, LINC01278, EDA2R, RTL5, ENSG00000213704, DRP2, SERTM2, ENSG00000271421, PLS3-AS1, XIAP, BCORL1,
GAB3, MRPL20, TMEM52, TP73-AS2, RNF207, ENSG00000226944, CAMTA1-AS3, LZIC, NMNAT1, AL357140.2, CLCN6, MTHFR, PLOD1, KAZN, DDI2, CROCC, RPS15AP6, LINC00339, LINC01635, ENSG00000289694, ENSG00000289014, HNRNPR, ZNF436, ZNF436-AS1, STPG1,
NIPAL3, AUNIP, AL033528.2, TRIM63, PDIK1L, NR0B2, LOC105376892, PPP1R8, ENSG00000286433, ENSG00000229388, TMEM200B, RN7SKP91, TMEM39B, AL445248.1, BSDC1, ENSG00000254553, ZBTB8B, ENSG00000278966, SF3A3, ZFP69, AC096540.1, MED8, SZT2, ERI3-IT1, TMEM53,
ARMH1, RNU5D-1, RPS8, SNORD46, AL592166.1, SNORD55, TESK2, ENSG00000288208, AKR1A1, PIK3R3, ENSG00000227857, LRRC41, UQCRH, NSUN4, SCP2, ACOT11, ENSG00000260971, JUN, FGGY, HSD52, NFIA, CACHD1, SERBP1, GNG12-AS1, ENSG00000234383,
WLS, LRRC40, AL353771.1, AC105271.1, RABGGTB, SNORD45C, PRKACB, ENSG00000271576, CTBS, ENSG00000284882, GBP1, LRRC8C, LRRC8C-DT, ENSG00000271949, TRMT13, SASS6, LRRC39, RTCA, ENSG00000224616, DPH5, DPH5-DT, RNPC3-DT, GPR61, GSTM4, CSF1,
LAMTOR5, LAMTOR5-AS1, CYMP, LRIF1, AL360270.3, WDR77, ATP5PB, KRT18P57, LOC101928718, DDX20, ENSG00000226419, LRIG2, LRIG2-DT, CSDE1, TSPAN2, ATP1A1, AL136376.1, TTF2, CD101-AS1, MAN1A2, ENSG00000244619, AC243547.2, RNVU1-7, ENSG00000289041, CDC42SE1,
MLLT11, LYSMD1, ENSG00000163156, VPS72, ZNF687, ZNF687-AS1, POGZ, ILF2, GATAD2B, LOC101928059, JTB, JTB-DT, RPS27, ZBTB7B, ENSG00000289103, MEF2D, RNA5SP60, ACKR1, PEX19, F11R, USF1, ENSG00000289121, PBX1, PBX1-AS1, MPC2,
DCAF6, ENSG00000227722, LINC00970, ATP1B1, SLC19A2, Z99572.1, NTMT2, VAMP4, PRDX6, PRDX6-AS1, DARS2, CENPL, CACYBP, LOC105371622, RGL1, TPR, ODR4, RGS2-AS1, RO60, UCHL5, ENSG00000288950, ZBTB41, TMEM183A, ZC3H11A, ZBED6,
PIK3C2B, MDM4, SLC41A1, ENSG00000286619, RASSF5, PFKFB2, YOD1, C1orf74, LINC00467, ENSG00000287033, PPP2R5A, BROX, AIDA, TP53BP2, ENSG00000288999, TRIM11, AL139288.1, COA6, COA6-AS1, AL160408.2, LINC01132, SNORA14B, RN7SKP12, ADSS2, DESI2,
ZNF670-ZNF695, ZNF670, PGBD2, LARP4B, ENSG00000229672, FBH1, MINDY3, HACD1, MLLT10, AL358780.1, GPR158-AS1, ACBD5, AL160291.1, BAMBI, KIF5B, CREM, ZNF33A, ENSG00000237590, ENSG00000289299, FRMPD2, ANK3, CDK1, ADO, ENSG00000277056, HNRNPH3,
PBLD, TET1, DDX21, COL13A1, ECD, FAM149B1, MRPS16, ENSG00000227540, SEC24C, LOC124902453, KAT6B, SAMD8, ZNF503, ZNF503-AS2, PANK1, PANK1-AS1, FGFBP3, FGFBP3-AS1, PDLIM1, PI4K2A, ZFYVE27, ERLIN1, LZTS2, AL133387.2, OGA,
PPRC1, GSTO1, ZDHHC6, VTI1A, CASP7, ENSG00000258114, EIF3A, PRDX3, GRK5-AS1, RGS10, TIAL1, FGFR2, TACC2, PLEKHA1, PTPRE, TSPAN32, FHIP1B, CNGA4, ARFIP2, TIMM10B, ENSG00000283977, RRP8, ILK, AC091564.2, EIF3F,
TRIM66, RPL27A, DENND2B, AKIP1, AMPD3, USP47, BMAL1, ENSG00000290083, TSG101, ENSG00000289499, ENSG00000254966, CSRP3, NAV2, ENSG00000254453, PAX6, ENSG00000281880, EIF3M, CSTF3, CSTF3-DT, CAPRIN1, LOC101929918, NAT10, LRRC4C, AC068205.2, ALKBH3
